Organism: Homo sapiens
Source: Harmonizome dataset HMDB Metabolites of Enzymes
Set type: metabolite
Association: protein-metabolite associations by manual literature curation
Measurement: association by literature curation

Genes (34):
- APOA1 (apolipoprotein A1)
- APOA4 (apolipoprotein A4)
- APOA5 (apolipoprotein A5)
- APOB (apolipoprotein B)
- APOC3 (apolipoprotein C3)
- APOE (apolipoprotein E)
- CD36 (CD36 molecule (CD36 blood group))
- CEL (carboxyl ester lipase)
- CES1 (carboxylesterase 1)
- CETP (cholesteryl ester transfer protein)
- CPT1A (carnitine palmitoyltransferase 1A)
- CPT1B (carnitine palmitoyltransferase 1B)
- CPT2 (carnitine palmitoyltransferase 2)
- DGAT1 (diacylglycerol O-acyltransferase 1)
- DGAT2 (diacylglycerol O-acyltransferase 2)
- LIPA (lipase A, lysosomal acid type)
- LIPC (lipase C, hepatic type)
- LIPE (lipase E, hormone sensitive type)
- LIPF (lipase F, gastric type)
- LIPG (lipase G, endothelial type)
- LPL (lipoprotein lipase)
- MGLL (monoglyceride lipase)
- MOGAT1 (monoacylglycerol O-acyltransferase 1)
- MOGAT2 (monoacylglycerol O-acyltransferase 2)
- MOGAT3 (monoacylglycerol O-acyltransferase 3)
- MTTP (microsomal triglyceride transfer protein)
- P4HB (prolyl 4-hydroxylase subunit beta)
- PLB1 (phospholipase B1)
- PNLIP (pancreatic lipase)
- PNLIPRP1 (pancreatic lipase related protein 1)
- PNLIPRP2 (pancreatic lipase related protein 2 (gene/pseudogene))
- PNPLA3 (patatin like domain 3, 1-acylglycerol-3-phosphate O-acyltransferase)
- PNPLA4 (patatin like domain 4, phospholipase and triacylglycerol lipase)
- SLC27A1 (solute carrier family 27 member 1)

Gene set: TG(20:2n6/20:3n6/22:6(4Z,7Z,10Z,13Z,16Z,19Z))
Link: http://www.hmdb.ca/metabolites/HMDB53509
